Organism: Homo sapiens
Source: Human Phenotype Ontology gene annotations

Genes with this phenotype in their diseases (1):
- DDC (dopa decarboxylase): aromatic L-amino acid decarboxylase deficiency (OMIM:608643)

Phenotype: Elevated urinary vanillactic acid level
The amount of vanillactic acid in the urine, normalized for urine concentration, is above the upper limit of normal.
Identifier: HP:6001002
Parent terms: is a Elevated urinary carboxylic acid
